# Ayme-Gripp syndrome

Organism: Mus musculus
Source: Alliance of Genome Resources disease annotations
Evidence codes: IEA electronic annotation

A syndrome characterized by congenital cataracts, sensorineural hearing loss, intellectual disability, seizures, brachycephaly, a distinctive flat facial appearance, and reduced growth that has material basis in heterozygous mutation in MAF on chromosome 16q23.2.

Associated genes (1):
- Maf (MAF bZIP transcription factor): implicated via orthology, IEA based on MAF (Hsa)

Identifier: DOID:0111688
Synonyms: AYGRP; congenital cataracts with sensorineural deafness, Down syndrome-like facial appearance, short stature, and mental retardation
Parent terms: is a autosomal dominant disease; is a sensorineural hearing loss; is a intellectual disability; is a syndrome; is a cataract; is a Facies; is a Growth Disorders
